Borjeson-Forssman-Lehmann syndrome
Xenopus laevis, Alliance of Genome Resources disease annotations

An X-linked disease that is characterized by intellectual disability, truncal obesity, seizures, hypogonadism, developmental delay, distinctive facial features, tapered fingers and short toes and has material basis in X-linked recessive inheritance of mutations in the PHF6 gene.

Identifier: DOID:0050681
Synonyms: BFLS; BORJ; Borjeson syndrome; intellectual deficiency-epilepsy-endocrine disorders syndrome; mental deficiency, epilepsy and endocrine disorders; mental retardation, epilepsy, and endocrine disorder
Parent terms: is a syndromic X-linked intellectual disability; is a X-linked recessive disease; is a epilepsy; is a hypogonadism; is a syndrome; is a Growth Disorders; is a obesity
Evidence codes: IEA electronic annotation

Associated genes (2):
- phf6.L (PHD finger protein 6 L homeolog): implicated via orthology, IEA based on PHF6 (Hsa)
- phf6.S (PHD finger protein 6 S homeolog): implicated via orthology, IEA based on PHF6 (Hsa)
